GO term: fibrinogen binding
Species: Xenopus tropicalis
Database: Gene Ontology annotations
Description: Binding to fibrinogen, a highly soluble hexameric glycoprotein complex that is found in blood plasma and is converted to fibrin by thrombin in the coagulation cascade.
Identifier: GO:0070051
Parent terms: is a protein-containing complex binding
Aspect: molecular function
Evidence codes: IBA biological aspect of ancestor

Genes annotated directly (1):
- itgb3 (integrin subunit beta 3): contributes to, IBA
